HOXD10 (homeobox D10)
Homo sapiens, ChEA3 tissue library, skin

Content: genes co-expressed with the factor in samples of this tissue

Co-expressed genes (300):
HOXD13, HOXD11, CDX2, HMX1, POU4F1, E2F6P4, RHOXF1P3, HEY1, SPDYC, SCML1, HOXB9, MNX1, BARHL2, LBX1, PRDM13, NKX2-5, RP6-24A23.6, HOXD9, ZCCHC12, HOXA10, SHISA8, LHFPL6, E2F2, RADX, AMOT,
EIF5AL1, GBX1, SPINK2, CHRM2, HOXA5, FOXRED2, TMED4, CCDC117, CRYGD, RP11-7D5.2, FOXL2NB, ACAD11, IRS4, C1orf56, PDX1, LRCH2, ZNF703, SRP9, ZNF503, RP11-345F18.1, RP11-613H2.2, IGLVIVOR22-1, ARF1, HSP90B2P, PKMP1,
GLT8D2, HPRT1, STX1B, ALPK2, EEF1A1P16, NACA3P, RPSAP53, RPRM, MTND2P16, RPL17P20, WTAP, CBX6, EEF1A1P12, NRG4, HSPE1P3, H3-5, NABP1, RP11-51O6.1, BCOR, NACA4P, NPM1P9, TOB1, GTPBP3, WHAMMP2, TMSB15B,
SLAIN1, AMZ2P1, TRIM45, RASGRP4, PABPC4L, ZFP69, ACTN4P1, HOXA3, RPL39P5, GGPS1, DCAF10, HECW1, GATA4, GET1, Z97634.3, SUMO1, EEF1A1P10, PTP4A2, MAGED1, MASP1, RPL5P17, EEF1A1P24, EEF1A1P7, RHOXF1P1, NAMPTP1,
ACTBP2, RP3-486I3.4, BRD3OS, GOLIM4, ACYP1, UBE2Q2P1, CALCB, GAPDHP63, RIOK1, RP11-104D3.2, FOXC1, ZNF768, CAMLG, AC026271.5, MPIG6B, ACTG1P17, BANF1P1, FAM229B, MORF4L1, SAR1A, CTD-2613O8.1, C1GALT1C1, HOXA13, RP11-85G20.2, EEF1A1P17,
RBBP4, ATXN10, PRICKLE4, DNAJA1P3, RPS4XP22, CSPG5, TLE4, SUMO2, ZFAND5, RRM2P3, RPSAP13, LEPROT, EIF5AP3, VBP1, HOXC4, ATP6V0E1P1, RP4-635E18.9, RP11-516A11.1, BHMT2, DNAJC18, RP4-604A21.1, FAM153CP, IFIT1P1, KCNMB3, RP11-64K7.1,
LRFN1, ARSK, REEP1, UTS2R, ALKAL1, AKR1B1, P2RX2, AC108039.1, RP11-446E9.1, PRDX3, SUGT1P2, RPL5P29, MYL6P2, MORF4L2, NUP62CL, RPL12P38, SOWAHA, CALU, PARP1P1, RPL7AP38, RPSAP11, CUL4B, TUBAP2, UQCRHP3, MRFAP1,
BP-2171C21.4, AGKP1, CH507-9B2.3, AC009413.2, FHL1, TRAPPC2, RPS11P5, DNAJC12, PPIC, SEC22B, ZNF570, ZNF747, TBPL2, MRPS18C, EEF1A1P15, TMEM263, OPN1MW, MTCO1P53, RP11-759L5.2, MYLK, TWIST1, DNM1P33, CRELD2, MEIS1, GLRXP3,
SSR1, OSTC, KIN, ESX1, AKIRIN2P1, GAPDHP29, RP11-977G19.10, RPL23AP32, DCLK2, GAPDHP44, VTA1, MAN1C1, SPCS1, PHYHD1, CSNK1E, IFITM2, IQCB1, GLRX, TSPYL1, RPS23P7, ABCC6, KLHL26, TUBB8P6, ENY2, SHOX2,
LRRC69, DYNLT2B, YWHAZP6, RP11-849F2.10, UBE2WP1, GPR27, FBLN5, OR13Z2P, DNAJC30, RP11-791G16.2, FAM204A, MTCO2P19, NKX3-2, FTH1P5, POTEKP, RHOU, AP000936.1, CTC-448F2.6, BEX4, SERPINH1P1, TRA2A, ACTG1P9, FLT4, RPS4XP17, EEF1B2P2,
PKMP2, DFFB, UBE2B, SBSPON, UBBP1, AC111200.2, RP11-468E2.2, PHKG1, TENT5C, TAS2R2, CTD-2313D3.1, PGK1P2, CDH17, NAP1L1P3, RPS2, MOXD1, TWSG1, HAND1, GLA, TECRP2, CCN6, RP11-234B24.6, CAMK1, SELENOM, RPL9P25,
RPS4X, MEMO1P3, RASGEF1C, HYPK, RP4-580O19.2, NBPF15, AC068137.13, TVP23C, ITGA2B, TXN, NKX2-3, HMGN5, SEC23A, ATP5MC2P1, DHFR, CCDC71L, TBCAP1, KLB, RPS4XP6, SMARCA1, MZT1, CFL2, FKBP1C, SKP1, MTCO1P6
